microRNA set: Rassf5
Species: Mus musculus
Database: miEAA, miRTarBase mature

microRNAs (20):
mmu-miR-1187, mmu-miR-1198-5p, mmu-miR-297b-3p, mmu-miR-344d-3p, mmu-miR-344e-3p, mmu-miR-369-3p, mmu-miR-374b-5p, mmu-miR-374c-5p, mmu-miR-410-3p, mmu-miR-466a-3p, mmu-miR-466a-5p, mmu-miR-466d-3p, mmu-miR-466e-3p, mmu-miR-466e-5p, mmu-miR-466n-3p, mmu-miR-466p-5p, mmu-miR-467g, mmu-miR-511-3p, mmu-miR-669f-3p, mmu-miR-669m-3p
